Organism: Macaca mulatta
Source: Gene Ontology annotations
Aspect: biological process
Evidence codes: IEA electronic annotation

Genes annotated directly (1):
- NPPC (natriuretic peptide C): involved in, IEA

GO term: multicellular organismal locomotion
Locomotion in a multicellular organism, i.e. self-propelled movement of a multicellular organism from one location to another.
Identifier: GO:0071965
Parent terms: is a locomotion; is a multicellular organismal movement
